Set: PMC4404314-pcbi.1004161.s004.docx-0-SLUG SNAI2
Species: Homo sapiens
Database: Enrichr library Rummagene transcription factors
Study: PMC4404314
Set type: gene sets mined from supplementary tables of open-access papers
Resource: https://rummagene.com/

Genes (10):
- RBPJ (recombination signal binding protein for immunoglobulin kappa J region)
- MSX1 (msh homeobox 1)
- SOX9 (SRY-box transcription factor 9)
- SOX5 (SRY-box transcription factor 5)
- CEBPB (CCAAT enhancer binding protein beta)
- GATA3 (GATA binding protein 3)
- MSX2 (msh homeobox 2)
- RB1 (RB transcriptional corepressor 1)
- LEF1 (lymphoid enhancer binding factor 1)
- RUNX1 (RUNX family transcription factor 1)
